Organism: Rattus norvegicus
Source: Gene Ontology annotations
Aspect: biological process
Evidence codes: ISO sequence orthology

Genes annotated directly (3):
- Abcc1 (ATP binding cassette subfamily C member 1): acts upstream of or within, ISO
- Bak1 (BCL2-antagonist/killer 1): acts upstream of or within, ISO
- Cul3 (cullin 3): acts upstream of or within, ISO

Shown not to apply (1):
- Bcl10 (BCL10, immune signaling adaptor): acts upstream of or within, ISO

GO term: fibroblast apoptotic process
Any apoptotic process in a fibroblast, a connective tissue cell which secretes an extracellular matrix rich in collagen and other macromolecules.
Identifier: GO:0044346
Parent terms: is a apoptotic process
